USP10
Homo sapiens, Harmonizome dataset Pathway Commons Protein-Protein Interactions

ubiquitin specific peptidase 10. Ubiquitin is a highly conserved protein that is covalently linked to other proteins to regulate their function and degradation. This gene encodes a member of the ubiquitin-specific protease family of cysteine proteases. The enzyme specifically cleaves ubiquitin from ubiquitin-conjugated protein substrates. The protein is found in the nucleus and cytoplasm. It functions as a co-factor of the DNA-bound androgen receptor complex, and is inhibited by a protein in the Ras-GTPase pathway. The human genome contains several pseudogenes similar to this gene. Several transcript variants, some protein-coding and others not protein-coding, have been found for this gene. [provided by RefSeq, Jan 2013] (NCBI Entrez Gene Database, 9100)

Link: http://www.ncbi.nlm.nih.gov/gene/9100
Set type: interacting protein
Association: protein-protein associations from low-throughput or high-throughput protein-protein interaction data
Measurement: association by data aggregation

Genes (1562):
A1CF, AARD, ABCA1, ABCA9, ABCB1, ABCF1, ABCF3, ABRA, ABRAXAS2, ABT1, ACACA, ACACB, ACLY, ACOT9, ACTB, ACTC1, ACTL6A, ACTR1A, ACTR2, ADAMTS20, ADD1, ADD3, ADNP, AFG2A, AFG3L2,
AGBL1, AGK, AGPAT1, AHNAK, AHNAK2, AIFM1, AIFM2, AIMP1, AIMP2, AJAP1, AKAP1, AKAP8, ALKBH5, ALPK3, ALYREF, ANAPC1, ANAPC2, ANAPC7, ANKRD28, ANKRD30B, ANKRD44, ANKRD52, ANLN, ANXA11, ANXA2,
ANXA7, AP1B1, AP2A1, AP2B1, AP2M1, AP4B1, APC, APEX1, API5, APOB, APOBEC3C, AQR, AR, ARCN1, ARFGAP1, ARFIP1, ARG1, ARGLU1, ARHGEF1, ARHGEF2, ARID1A, ARID4B, ARID5B, ARRB1, ASCC2,
ASCC3, ASF1A, ASF1B, ASPH, ATAD3A, ATG12, ATG14, ATG16L1, ATG4B, ATG5, ATIC, ATM, ATP5F1A, ATP5F1C, ATP5F1D, ATP5PB, ATP5PD, ATP5PO, ATP6V1D, ATXN2L, AUH, AURKA, AURKB, AZU1, BAHCC1,
BANF1, BAZ1A, BCAS2, BCLAF1, BECN1, BICRA, BID, BMS1, BPIFC, BPTF, BRD10, BRD2, BRD4, BRD7, BRD8, BRWD1, BTAF1, BTRC, BUB1, BUB1B, BUB3, BUD23, BUD31, BYSL, BZW1,
C19orf53, C1QBP, C2CD5, C4A, CACNA1G, CALCOCO2, CALD1, CALR, CAMK2G, CAMSAP3, CAPG, CAPRIN1, CAPZA1, CARD10, CAVIN1, CAVIN3, CBFB, CCAR1, CCDC124, CCDC180, CCDC59, CCDC86, CCDC88C, CCM2L, CCNB1,
CCT2, CCT3, CCT4, CCT5, CCT6A, CCT7, CCT8, CDC16, CDC20, CDC23, CDC26, CDC27, CDC37, CDC42, CDC42EP1, CDC5L, CDC73, CDK2AP1, CDK5RAP2, CDK9, CDKN2AIP, CDV3, CELF1, CELF2, CENPV,
CEP170, CEP192, CEP55, CFAP410, CFAP91, CFL1, CFTR, CGGBP1, CHAF1B, CHCHD1, CHD1L, CHD3, CHD8, CHEK1, CHERP, CHLSN, CHTF18, CIRBP, CKAP4, CKAP5, CLASP1, CLEC11A, CLINT1, CLNS1A, CLPB,
CLSTN1, CMAS, CMSS1, CMYA5, CNBP, CNOT1, CNOT10, CNOT11, CNOT12, CNOT3, CNOT4, CNP, CNTN5, COBLL1, COL17A1, COLGALT1, COPA, COPB1, COPB2, COPG1, COPG2, COPS5, CPSF1, CPSF2, CPSF3,
CPSF6, CPSF7, CPT1A, CROCC, CRYBG1, CSDE1, CSE1L, CSF1, CSMD2, CSNK1A1, CSNK2B, CSTF1, CSTF2, CSTF3, CTBP1, CTCF, CTNNA1, CTNND1, CTR9, CTSG, CUL1, CWC15, CWF19L1, CWF19L2, CYBA,
CYP2U1, DACT1, DAP3, DARS1, DARS2, DAZAP1, DBR1, DCTN2, DCXR, DDB1, DDB2, DDOST, DDRGK1, DDX1, DDX10, DDX17, DDX18, DDX19A, DDX19B, DDX21, DDX23, DDX24, DDX27, DDX28, DDX39A,
DDX39B, DDX3X, DDX3Y, DDX41, DDX42, DDX46, DDX47, DDX5, DDX50, DDX51, DDX54, DDX55, DDX56, DDX6, DECR1, DECR2, DENND3, DENND6B, DEPDC7, DHCR24, DHRS2, DHX15, DHX16, DHX30, DHX38,
DHX40, DHX58, DHX8, DHX9, DIAPH1, DIDO1, DIP2B, DIRAS2, DIS3, DIS3L2, DKC1, DMAP1, DNAH1, DNAH8, DNAJA1, DNAJB1, DNAJB12, DNAJC11, DNAJC13, DNAJC9, DNM1L, DNM2, DOCK5, DOCK8, DPM1,
DPY30, DRG1, DSP, DTYMK, DUS3L, DUSP15, DYNC1H1, DYNC1LI1, DYNC1LI2, DYNLRB1, ECH1, ECT2, EDC4, EEF1A1, EEF1B2, EEF1D, EEF1E1, EEF1G, EFTUD2, EHD1, EHD4, EHHADH, EHMT1, EIF2AK2, EIF2B4,
EIF2D, EIF2S1, EIF2S2, EIF2S3, EIF3A, EIF3B, EIF3C, EIF3D, EIF3E, EIF3F, EIF3G, EIF3H, EIF3I, EIF3K, EIF3L, EIF3M, EIF4A1, EIF4A2, EIF4A3, EIF4B, EIF4E, EIF4G1, EIF4G2, EIF4G3, EIF4H,
EIF5B, ELAVL1, ELF2, ELFN1, ELP1, EMG1, EML4, ENAH, ENO1, ENTR1, EP400, EPB41, EPB41L1, EPB41L2, EPB41L3, EPB41L5, EPC1, EPPK1, EPRS1, EPS8, EPS8L2, ERAL1, ERBIN, ERCC1, ERCC6L,
ERH, ERI1, ERLIN2, ERP44, ESF1, ESRP2, ESYT1, ESYT2, ETF1, ETV3, ETV6, EWSR1, EXOC2, EXOC4, EXOC5, EXOC7, EXOSC1, EXOSC10, EXOSC4, EXOSC5, EXOSC6, EXOSC7, EXOSC9, FAF1, FAF2,
FAM117B, FAM120A, FAM193A, FANCD2, FANCI, FANCM, FAR1, FARP1, FARS2, FASN, FASTKD1, FASTKD2, FBF1, FBL, FEN1, FERMT1, FERMT3, FGFBP1, FHOD1, FIP1L1, FLNA, FLNB, FMR1, FN1, FOSL2,
FOXC2, FRMD6, FRMPD4, FUBP1, FUBP3, FUS, FXR1, FYTTD1, FZD10, FZR1, G3BP1, G3BP2, GABARAPL2, GABRR1, GAPDH, GAR1, GATAD2A, GCN1, GEMIN4, GEMIN5, GEMIN6, GFPT1, GMPS, GNAS, GNB3,
GNL2, GNL3, GOLGB1, GPATCH4, GPKOW, GPR158, GPS2, GRB7, GRSF1, GRWD1, GSDME, GSK3B, GTF2B, GTF2E1, GTF2E2, GTF2I, GTF3C1, GTF3C2, GTF3C4, GTF3C5, GTPBP1, GTPBP10, GTPBP4, GUF1, GULP1,
GVINP1, GYS1, H1-0, H1-1, H1-10, H1-2, H1-3, H1-4, H1-5, H2AC19, H2AC4, H2AZ1, H2BC14, H3-3A, H4C6, HACD3, HADHA, HADHB, HARS1, HARS2, HAT1, HAUS7, HBS1L, HCFC2, HDAC1,
HDAC2, HDLBP, HECTD1, HECW2, HELLS, HEXIM1, HEXIM2, HIC2, HIP1R, HIRA, HK1, HKDC1, HLTF, HMGB1, HMGB2, HMGB3, HNF4A, HNRNPA0, HNRNPA1, HNRNPA2B1, HNRNPA3, HNRNPAB, HNRNPC, HNRNPD, HNRNPDL,
HNRNPF, HNRNPH1, HNRNPH2, HNRNPH3, HNRNPK, HNRNPL, HNRNPLL, HNRNPM, HNRNPR, HNRNPU, HNRNPUL1, HNRNPUL2, HOXA10, HOXB5, HP1BP3, HPSE, HS2ST1, HSCB, HSD17B12, HSD17B4, HSD17B8, HSDL2, HSP90AA1, HSP90AB1, HSP90B1,
HSPA12A, HSPA1B, HSPA4, HSPA5, HSPA6, HSPA8, HSPA9, HSPB1, HSPD1, HTATSF1, HUWE1, IARS1, IFI16, IFRD2, IGF2BP1, IGF2BP2, IGF2BP3, IK, IKBKG, IL16, IL1B, ILF2, ILF3, IMMT, IMP3,
IMPDH2, INSM1, INTS1, INTS3, INTS6, INTS8, IPO5, IPO7, IPO9, IQGAP1, ITGAL, ITPK1, JUN, KALRN, KANK2, KANSL1, KARS1, KCNAB1, KCNAB2, KCNG3, KCTD12, KDM1A, KHDRBS1, KHSRP, KIAA0319,
KIF11, KIF12, KIF20B, KIF21A, KIF2A, KIF2C, KIF4A, KIFC1, KLF10, KLF16, KMT2A, KNL1, KNTC1, KPNA2, KPNB1, KRI1, KRT8, LAD1, LAMA5, LARP1, LARP1B, LARP4, LARP4B, LARS1, LAS1L,
LBX2, LCN12, LDHA, LDHB, LENG9, LGALS1, LGALS7B, LGSN, LIG3, LIMS1, LIN28B, LIN7C, LLGL2, LMNA, LMO7, LONP1, LOX, LRP1B, LRPPRC, LRRC1, LRRC40, LRRC47, LRRC59, LRWD1, LSG1,
LSM1, LSM12, LSM14A, LSM14B, LSM2, LSM3, LSM4, LSM6, LSM7, LUC7L, LUC7L2, LUC7L3, LUZP1, LYAR, LYZ, MACF1, MAD1L1, MAGEB10, MAGED1, MAGEE2, MAGI1, MAGT1, MAP1A, MAP1S, MAP2K4,
MAP2K7, MAP3K1, MAP3K5, MAP3K7, MAP4, MAP4K4, MAP7, MAP7D1, MARCKS, MARCKSL1, MARK2, MARK3, MARS1, MAST4, MATN4, MATR3, MAX, MAZ, MCF2L2, MCM3, MCM4, MCM5, MCTP2, MDM2, MDN1,
ME2, MED1, MED12, MED12L, MED16, MED4, MELK, METTL1, METTL16, METTL17, MFHAS1, MGME1, MGMT, MIB1, MICU1, MICU2, MIDEAS, MNDA, MOGS, MORF4L2, MPG, MPHOSPH10, MPO, MPP2, MRE11,
MRGBP, MRM1, MRPL11, MRPL12, MRPL14, MRPL15, MRPL16, MRPL18, MRPL22, MRPL40, MRPL41, MRPL45, MRPL48, MRPL9, MRPS11, MRPS12, MRPS14, MRPS15, MRPS16, MRPS17, MRPS18B, MRPS18C, MRPS2, MRPS23, MRPS26,
MRPS27, MRPS28, MRPS31, MRPS34, MRPS35, MRPS7, MRPS9, MRTFA, MSH2, MSH3, MSH6, MTA2, MTA3, MTDH, MTFMT, MTHFD1, MTHFD1L, MTMR3, MTREX, MTRF1, MUC3A, MUC5AC, MVP, MYBBP1A, MYC,
MYH10, MYH9, MYL12B, MYL6, MYO15B, MYO18A, MYO1D, NAA38, NACC1, NAIP, NAP1L1, NARS1, NARS2, NAT10, NAV3, NBN, NCAPD2, NCAPD3, NCAPH, NCOR1, NCOR2, NDC80, NEK4, NELFA, NELFB,
NELFCD, NELFE, NF1, NFATC2IP, NFATC4, NFIL3, NFKB2, NIBAN2, NIPBL, NIPSNAP1, NME1, NME2, NMT1, NOA1, NOB1, NOC2L, NOC3L, NOC4L, NOL6, NOLC1, NOM1, NOMO2, NONO, NOP14, NOP16,
NOP53, NOP56, NOP9, NOTCH2, NPC1L1, NPLOC4, NPM1, NPR1, NPTX2, NRBF2, NRDC, NRF1, NRG1, NSF, NSRP1, NSUN2, NSUN4, NSUN5, NUCLEOLIN, NUDC, NUDT16, NUDT21, NUF2, NUFIP2, NUP107,
NUP155, NUP188, NUP214, NUP62, NUP93, NUP98, NUSAP1, NXF1, OBSCN, OPHN1, ORC2, ORC3, OTUD4, OXSR1, P4HB, PABPC1, PABPC4, PABPN1, PADI2, PAK4, PALD1, PARP1, PARP2, PARVA, PARVB,
PATL1, PATZ1, PBXIP1, PCBP1, PCBP2, PCBP3, PCNA, PCNT, PDF, PDHA2, PDLIM4, PDLIM7, PDS5B, PECR, PEG10, PEG3, PELO, PES1, PFDN2, PFDN5, PFDN6, PFKM, PFKP, PGD, PHF20,
PHF3, PHF5A, PHF6, PHGDH, PICALM, PIK3C3, PIK3R4, PIP4K2A, PITX2, PKM, PKN2, PKP3, PLA2G4A, PLCD3, PLEC, PLEKHG1, PLEKHH1, PLK1, PLOD1, PLOD2, PLOD3, PLRG1, PML, PNKP, PNN,
PNO1, PNPLA6, POLB, POLD1, POLD2, POLD3, POLDIP3, POLG, POLG2, POLR1A, POLR1C, POLR1G, POLR2A, POLR2B, POLR2C, POLR2D, POLR2E, POLR2H, POLR2I, POLR3A, POLR3B, POLR3C, POLR3D, POLR3E, POLR3F,
POLRMT, POP1, POP4, POP5, PPA2, PPFIA1, PPIG, PPIL4, PPIP5K2, PPM1D, PPP1CA, PPP1R10, PPP1R9A, PPP1R9B, PPP2R1A, PPP2R3B, PPP6C, PPP6R1, PPP6R2, PPP6R3, PRCC, PREX2, PRG4, PRKAA1, PRKAG1,
PRKAR1B, PRKCI, PRKDC, PRMT1, PRP4K, PRPF19, PRPF3, PRPF31, PRPF4, PRPF6, PRPF8, PRR11, PRRC2A, PRRC2C, PSMA3, PSMC1, PSMC2, PSMC3, PSMC4, PSMC5, PSMC6, PSMD1, PSMD11, PSMD12, PSMD13,
PSMD2, PSMD3, PSPC1, PSTPIP2, PTBP1, PTBP2, PTBP3, PTCD1, PTCD3, PTEN, PTRH2, PUF60, PUM1, PUM3, PUS1, PUS7, PUS7L, PYCR3, QARS, QKI, QPCTL, RAB11FIP5, RACGAP1, RAD18, RAD21,
RAD50, RAG1, RALGAPA1, RALY, RAMAC, RANBP2, RANGAP1, RARS1, RARS2, RASAL3, RASSF8, RAVER1, RB1CC1, RBBP4, RBBP5, RBBP7, RBFA, RBFOX2, RBM10, RBM12, RBM14, RBM15, RBM17, RBM19, RBM22,
RBM26, RBM27, RBM28, RBM3, RBM39, RBM4, RBM42, RBM45, RBM7, RBMS1, RBMX, RBMXL2, RCC1, RCN2, RCOR1, RECQL, RFC1, RFC2, RFC3, RFC4, RFC5, RFX1, RFX5, RFX7, RIF1,
RIMS2, RMP64, RNASE3, RNASEH1, RNF130, RNF17, RNF32-DT, RNH1, RNMT, ROCK2, RPA1, RPA2, RPA3, RPAP2, RPF2, RPL10, RPL13, RPL15, RPL17, RPL18, RPL19, RPL21, RPL22, RPL22L1, RPL23,
RPL23A, RPL24, RPL26, RPL26L1, RPL27, RPL27A, RPL3, RPL31, RPL32, RPL35, RPL36, RPL36A, RPL37, RPL38, RPL3L, RPL4, RPL5, RPL6, RPL7, RPL7A, RPL8, RPLP0, RPLP1, RPLP2, RPN1,
RPP30, RPP38, RPRD2, RPS10, RPS11, RPS12, RPS13, RPS14, RPS15, RPS15A, RPS16, RPS17, RPS18, RPS2, RPS21, RPS23, RPS24, RPS25, RPS26, RPS27, RPS27L, RPS28, RPS29, RPS3, RPS3A,
RPS4X, RPS4Y1, RPS4Y2, RPS6, RPS6KA4, RPS6KB2, RPS7, RPS8, RPS9, RPSA, RPUSD2, RRM1, RRP12, RRP1B, RRS1, RSL1D1, RTCA, RTCB, RTRAF, RUBCN, RUBCNL, RUNX1, RUNX2, RUVBL1, RUVBL2,
RXRB, S100A10, SACS, SAFB2, SAMD9L, SART1, SBNO2, SCAF11, SCAF4, SCAF8, SCNN1A, SCNN1G, SCRIB, SCYL2, SDAD1, SDF4, SDHA, SEC11C, SEC16A, SEC23A, SEC24C, SEC31B, SEH1L, SENP3, SEPSECS,
SEPTIN2, SEPTIN7, SEPTIN9, SERBP1, SERPINH1, SETX, SF1, SF3A1, SF3A2, SF3A3, SF3B1, SF3B2, SF3B3, SF3B4, SF3B5, SFI1, SFPQ, SGO2, SGPL1, SH3GLB1, SH3GLB2, SH3RF1, SHANK2, SHC1, SHE,
SHKBP1, SHMT2, SHROOM3, SIN3A, SIPA1L3, SLC1A3, SLC25A1, SLC25A10, SLC25A3, SLC27A2, SLC27A4, SLC3A2, SLIRP, SLTM, SMARCA5, SMARCAD1, SMARCAL1, SMARCB1, SMARCC1, SMARCC2, SMARCD1, SMARCE1, SMC1A, SMC2, SMC3,
SMC4, SMC6, SMCHD1, SMN2, SMTN, SMU1, SMURF2, SMYD4, SNAPC4, SND1, SNRNP200, SNRNP40, SNRNP70, SNRPA, SNRPA1, SNRPB, SNRPB2, SNRPC, SNRPD1, SNRPD2, SNRPD3, SNRPE, SNRPF, SNU13, SNW1,
SNX12, SNX18, SNX19, SNX2, SNX3, SOX15, SPATA31H1, SPATS2L, SPEN, SPTAN1, SPTBN1, SQOR, SREK1, SRP14, SRP54, SRP68, SRP72, SRP9, SRPRA, SRPRB, SRRM1, SRRT, SRSF1, SRSF11, SRSF2,
SRSF3, SRSF4, SRSF5, SRSF6, SRSF7, SRSF9, SSB, SSBP1, SSR4, SSUH2, ST6GALNAC6, STAB1, STAG2, STAT3, STAU1, STK24, STRAP, STRBP, SUB1, SUCLG1, SUCLG2, SUGT1, SUMO1, SUMO2, SUPT16H,
SUPT4H1, SUPT5H, SUPV3L1, SYMPK, SYNCRIP, SYNE1, TAB1, TAB3, TAF15, TAF2, TAF5L, TANC2, TARDBP, TARS2, TBK1, TBKBP1, TBL1XR1, TBL2, TBX21, TCOF1, TCP1, TDG, TDP1, TDRD5, TECPR1,
TECR, TENM2, TEX2, TFAM, TFB2M, TFPI, THAP1, THBS1, THRAP3, THUMPD1, THYN1, TIA1, TIAL1, TJP1, TJP2, TLN1, TLN2, TMA16, TMEM109, TMEM131L, TMEM214, TMOD3, TMPO, TMPRSS11A, TNFAIP2,
TNFRSF18, TNPO1, TNR, TNS2, TOE1, TOP1, TOX4, TP53, TPH1, TPP1, TPR, TPX2, TRA2A, TRA2B, TRABD2A, TRAK1, TRAP1, TRIM21, TRIM25, TRIM28, TRIM29, TRIM41, TRIM56, TRIP13, TRMT112,
TRMT1L, TRMT2A, TRMT6, TRMT61A, TRMT61B, TRPM1, TRPM8, TRRAP, TRUB1, TSG101, TSKS, TSLIG2, TSLIG3A, TSLIG3B, TSLIG3C, TSN, TSR1, TTF2, TTN, TUBA1C, TUBA4A, TUBB, TUBB3, TUBB4B, TUBB6,
TUBG1, TUBGCP2, TUBGCP3, TUBGCP4, TUFM, TWF1, TXN, U2AF1, U2AF2, U2SURP, UBA1, UBA5, UBA52, UBAP2, UBAP2L, UBC, UBE2M, UBE2N, UBE2S, UBL4A, UBN1, UBR5, UBTF, UCHL5, UFL1,
UHRF1, UIMC1, ULK1, UMPS, UNC45A, UPF1, UPF2, UQCRFS1, USO1, USP15, USP24, USP36, USP39, USP48, USP7, UTP14A, UTP18, UTP23, UTP3, UVRAG, VARS2, VCP, VIM, VPS33A, VPS33B,
VPS36, VPS51, WAPL, WDFY3, WDR18, WDR33, WDR36, WDR6, WDR82, WIPF1, WIPI1, WRNIP1, XAB2, XKRX, XPA, XPO5, XRCC1, XRCC5, XRCC6, XRN2, XYLT1, YAF2, YARS2, YBX1, YBX2,
YBX3, YEATS4, YLPM1, YTHDF1, YTHDF2, YTHDF3, YWHAE, YWHAQ, ZBTB18, ZBTB40, ZBTB7C, ZC2HC1A, ZC3H11A, ZC3H12A, ZC3H15, ZC3H18, ZC3H4, ZC3H7B, ZC3HAV1, ZC3HC1, ZCCHC3, ZCCHC8, ZFHX3, ZFP91, ZFR,
ZNF106, ZNF281, ZNF326, ZNF354B, ZNF541, ZNF586, ZNF638, ZNF703, ZNF740, ZNF787, ZRANB2, ZZEF1
